Organism: Caenorhabditis elegans
Source: Gene Ontology annotations
Aspect: biological process
Evidence codes: IEA electronic annotation

Genes annotated directly: involved in, IEA (5):
gtr-1, K01A12.3, ador-1, F55D10.4, npr-36

GO term: G protein-coupled adenosine receptor signaling pathway
The series of molecular signals generated as a consequence of a receptor binding to extracellular adenosine and transmitting the signal to a heterotrimeric G-protein complex to initiate a change in cell activity.
Identifier: GO:0001973
Synonyms: adenosine receptor signaling pathway, G-protein coupled; adenosine receptor signalling pathway; P1 receptor signaling pathway
Parent terms: is a G protein-coupled purinergic receptor signaling pathway
